layer 1 of PaS
Mus musculus, Enrichr library Allen Brain Atlas

Set type: genes expressed above or below the brain average in a brain structure
Resource: http://www.brain-map.org/

Up-regulated or higher (301):
Abca13, Abca9, Abcb7, Dcc, Acot12, Acot8, Adam20, Adam29, Adcy8, Adgra3, Adgrf2, Aebp1, Aga, Agbl3, Agmo, Agpat2, Aldob, Alg14, Alox15, Alpk1, Ankk1, Ankrd17, Ap1m2, Apoa5, Arhgap19,
Arhgap28, Arhgap5, Arhgef16, Arhgef19, Arsi, Atf7, Axl, B3gnt7, Bdh2, Bik, Bmp4, Bpi, Btn2a2, Btnl2, C1ORF56, C2ORF73, C3ar1, C4ORF26, Ca1, Capn13, Cpb2, Card11, Casp4, Catsperb, Catsperg2,
Cbln3, Cbr3, Ccin, Ccl24, Ccl28, Ccl4, Ccnb3, Cd300lf, Cd38, Cd3e, Cd44, Cdc14a, Cdc14b, Cdc25c, Cdh1, Cdk2, Cdrt4, Cercam, Chl1, Ciao2a, Cip2a, Cldn1, Cldn9, Clec12a, Cmklr2,
Col18a1, Col1a1, Commd8, Cox4i2, Cpa4, Creb5, CSHL1, Cst11, Cst6, Cth, Cutc, CXORF23, Ahrr, CYP4F22, Cyp8b1, Dkk1, Dnajb13, Dok5, Dppa2, Dsc3, Dtymk, Efcab7, Efemp1, Elf1, Enam,
Esyt3, Exoc3l, F3, F8, Fabp6, Fbln1, Fcer2a, Fcgrt, Fdx1, Fgf7, Fiz1, Fn1, Foxd1, Foxd3, Frem2, Gbp2, Gdf15, Gdf5, Gli3, Gnpnat1, Gosr1, Gpc6, Gpr33, Grm2, Gsc2,
Guca1a, Heca, HIST2H2BF, Hsd17b6, Htr1a, Icam1, Icmt, Il17b, Il1f10, Il1r2, Il1rapl2, Il20rb, Il24, Iqcf5, Irf6, Itgb3bp, Itih2, Itih5, Itln1, Kctd19, Kif23, Sco1, Klkb1, Knl1, L3mbtl4,
Lcn6, Lgals4, Lhfpl2, Lhx1, Lhx2, Lhx4, Lins1, LOC730159, Loxl2, Lrit2, Lrrc19, Lrrc25, Lrtm1, Ly6g6d, Mad2l1bp, Mdp1, Mis18bp1, Mixl1, Msr1, Mybl1, Mybpc3, Myl2, Myocd, Myom1, Naa16,
Neurod6, Nkg7, Nr3c2, Nrk, Nrm, Nt5c1b, Nt5c2, Ntsr2, Nyx, Omd, Opn1mw, OR11L1, Id3, Or51s1, Or56a3, Or5ar1, P2rx1, P2rx3, P2ry6, Paox, Parp14, Pask, Pcdhb12, Pigw, Pitx3,
Piwil4, Pkdrej, Pkhd1l1, Plch1, Plcxd3, Pnmt, Podnl1, Pole, Polr2c, Pou5f1, Prrg4, Prss58, Pth1r, Pth2r, Ptpn7, Rag1, Rapsn, Rassf7, Rgs18, Rhbg, Rhcg, Rnase11, Rnase12, Rnase13, Rnf111,
Rnf43, Rspo2, Rxfp1, Rxfp2, S100g, SAA2-SAA4, Scaf11, Serpinb13, Serpinb9, Serping1, Sgcd, Sinhcaf, Six5, Slamf6, Slc14a2, Slc15a1, Slc16a12, Slc16a5, Slc17a4, Slc22a8, Slc25a43, Slc26a1, Slc26a2, Slc2a10, Slc39a11,
Slc6a12, Slc6a18, Slmap, Smpdl3b, Spata19, Spatc1, Spint1, Spmap2l, Stab1, Stk17b, Sun5, Svopl, Taar9, Tafa2, Tap2, Tbpl2, Tdrd6, Tekt3, Tekt4, Tgif2lx1, Tgm5, Thbd, Tlr2, Tlx1, Tmc1,
Tmc6, Tmco5a, Tmem100, Tmem236, Tmem44, Tmem45b, Tnfaip8l3, Tnfsf18, Top2b, Trim42, Tslp, Txndc2, Ube2l6, Vax1, Vezf1, Wdr36, Wfdc8, Wfdc9, Wtip, Xrcc3, Zbtb16, Zbtb33, Zfp473, Zfp64, ZNF189,
Zswim3

Down-regulated or lower (300):
Dnajc9, Ankfn1, Tprg1l, Lbx1, Tead4, Srp72, Tbc1d9b, Cacng4, Rsad1, Mtor, Slitrk5, Slc9a6, Prpsap2, Ythdc1, Sfrp2, Huwe1, Lrrc27, Scg2, Tfpi, Tmod1, Stx16, Drc7, Prdx5, Trim39, Shank2,
Cat, Trip11, Osbpl5, Gnl3l, Sat1, Cdkl1, Asb7, Cox19, Zhx1, Bpnt2, Chordc1, Apc2, Puf60, Enpp4, Klhl29, Nfatc1, Dnajc18, Pink1, Grip2, Lpcat1, Hexim2, Sar1b, Mesd, Mknk1, Slc25a25,
Noc3l, Mttp, Pgrmc2, Rpl24, Prkch, Sik3, Bcl2l13, Tcerg1l, Tubgcp3, Mindy1, Lrp1b, Tpmt, Rpl6, Srr, Spag7, Rpl8, Sos1, Tssk4, Prpf18, Klk6, Cyp51, Prepl, Abhd4, Mrpl19, Dip2b,
Rbm4, Mapk15, Plin3, Fastkd2, Espl1, Tgds, Gtf3c6, Bcl2, Praf2, Rbm5, Zmym3, Zdhhc22, Rit2, Lyrm4, Klhdc10, Spen, Zfp1, Kif7, Farsa, Ostc, Ccndbp1, Trnt1, Lin28b, Ptchd1, Iscu,
Nanos3, Fam193a, Nav1, Dync1h1, Rufy2, Pex6, Morf4l1, Lancl3, Phactr4, Prkar2a, Vars1, C1ORF198, Fau, Sema5a, Mrfap1, Nsfl1c, Slc1a4, Zfp462, Glra2, Fdps, Top1mt, Sox15, Paip2, Fxr1, Sorl1,
Gtf3c5, Sox10, Osbpl9, Zfp385a, Bbs4, Ubr4, Gtf2ird1, C1ORF174, Anln, NAT6, Tbc1d10c, Phlpp2, Cdc37l1, Zfhx3, Tmbim1, Nfasc, Cer1, Eif3f, Slc25a17, Plcb4, Dhrs13, Ufsp1, Capn5, Vcp, Crebl2,
Whamm, Fubp3, Tmc4, Bicra, Rpl13a, Irx3, Skp1, Zeb1, Fcamr, Vps4b, Agpat4, Dnajb4, B4galnt2, Lpin1, Dscam, Rsph4a, Klhl9, Tnks, Tbx2, Bank1, Wdr35, Fam20c, Mab21l2, Ctif, Gpr75,
Sars1, Tmem59, Papss1, Gprc5b, Rnmt, Fmnl3, Ube2o, MGC50722, Cdca8, Slc10a7, Pdcl3, Plekhm3, Folr2, Rpl4, Pdhb, Fggy, Hsbp1, Tmf1, Immt, Abca2, Snrnp48, Rnf152, Psma6, Timcc, Ptbp2,
Ano10, Col16a1, Prkcsh, Pnma8b, TAS2R16, Stoml2, Pfdn5, Nfatc2, Pnn, Golgb1, C14ORF166, Klhl14, Ache, Itpk1, Veph1, Krt26, Fpgs, Atrx, C15ORF26, Rnf103, LOC101929469, Nherf2, Septin4, Pcyox1l, Nrip2,
Rassf8, Sufu, Atp6ap1, Acly, Alms1, Avil, Ubfd1, C9orf72, Nalf1, Ntaq1, Srsf1, Adhfe1, Kank1, Tbk1, Srpk1, Actr1a, Atp5pb, Prrc2c, Abat, Nrsn1, Zfp276, Limk2, Fam81b, Amotl1, Myh10,
Mapt, Naxd, Phlpp1, Clcn1, Arl10, Fbxo3, Phb1, Nanos1, Copg2, Mmp7, Chst7, Clcf1, Mmp15, Evx1, Drd5, Phkg2, Atxn7l2, Dtd1, Pym1, Psmb1, ZNF3, Exosc5, Pgk1, Gnb3, Timm23,
Ngrn, Vat1l, Atg9b, Cpsf2, Taf15, Rpp30, Tspan7, Cdc50b, Rusc1, Slc30a9, Cyth2, Clptm1, Tkt, Tll2, Trim26, Klc1, Tmem67, Tspan11, Nrg2, Sim2, Nenf, Rpl13, Atp11c, Uqcrc2, Mxd3
